# cysteine-type endopeptidase regulator activity involved in apoptotic process (GO:0043028)

Organism: Homo sapiens
Source: miEAA, GO Annotations indirect mature

microRNAs (11):
- hsa-miR-1253
- hsa-miR-133b
- hsa-miR-141-5p
- hsa-miR-30a-5p
- hsa-miR-3180-5p
- hsa-miR-3915
- hsa-miR-3928-3p
- hsa-miR-5197-3p
- hsa-miR-520a-5p
- hsa-miR-525-5p
- hsa-miR-8084
